Gene set: BLOOD PLATELET
Species: Homo sapiens
Database: Enrichr library TISSUES Curated 2025
Set type: genes or proteins expressed in a tissue or cell type
Resource: https://tissues.jensenlab.org/Search

Genes (514):
ABCF1, ABHD16A, ABI1, ABLIM1, ABLIM3, ABRACL, ACBD3, ACLY, ACSS2, ACTG1, ACTN1, ADAM10, ADCY6, ADD1, ADD3, ADRA2A, AGFG1, AHSG, AKR1C1, ALAD, AMPD2, ANK1, ANKIB1, ANKRD12, ANKS1A,
ANXA3, AP1M1, AP3B1, AP3D1, APOA1, APP, APRT, ARHGAP1, ARHGAP35, ARHGAP6, ARHGEF12, ARHGEF2, ARL6IP5, ARPC1B, ARPC2, ARPC3, ARPC4-TTLL3, ARPC5, ASAH1, ASAP1, ASAP2, ATP2A3, ATP5PO, ATP8A1, BAG6,
BCL11B, BCR, BNIP2, BOLA2B, BTK, C3, CALU, CAMK1, CANX, CAP1, CAPN2, CAPZA2, CAPZB, CARD9, CARHSP1, CASS4, CAVIN2, CCDC22, CCDC6, CCNY, CCT2, CCT4, CCT6A, CD109, CD151,
CD226, CD2AP, CD36, CD63, CD68, CD9, CDC42EP1, CDKN2D, CDS2, CERS2, CFH, CGN, CHMP2A, CLASP1, CLIC4, CLIP2, CLPTM1, CLTC, CLU, CMTM6, CNN2, COASY, COG3, COG5, COPB2,
COPS3, COTL1, CSNK2A3, CTIF, CTPS1, CTSA, CTSD, CTTN, CXCL5, CYB5R1, DAD1, DBI, DBN1, DBNL, DCTN2, DCXR, DDTL, DDX18, DIAPH1, DMTN, DNAJC5, DNM1, DNM1L, DOCK10, DOK1,
DOK3, DSTN, DTD1, DYNLRB1, EBAG9, ECE1, ECH1, EEF1G, EHD1, EHD3, EIF2B5, EIF2S3, EIF3D, EIF4EBP1, EIF4ENIF1, EIF4G1, EIF4G2, EIF4G3, EIF4H, EIF5B, EMD, EMILIN1, ENDOD1, EPPK1, EPS15,
ERBIN, ERO1B, ERP44, ESYT1, ETF1, EXOC1, F11R, F5, FA2H, FARSA, FBF1, FBXL20, FCER1G, FERMT3, FGA, FGB, FGD3, FGG, FHOD1, FKBP1A, FLII, FLNA, FLNC, FRMD4B, FYB1,
FYN, GAPDH, GAS2L1, GIT1, GLB1, GLDC, GLYAT, GMIP, GNG5, GP1BA, GP1BB, GP5, GP9, GPD2, GRAP2, GRK2, GSN, GSTP1, HADHB, HBA1, HBA2, HDGF, HINT1, HPS4, HPSE,
HSP90AA1, HSP90AB1, HSP90B1, HSPB1, HSPD1, HSPE1, HTR2A, HUWE1, HYOU1, IFI35, IFT81, IL6ST, IPO7, IQGAP2, IRS2, ISL1, ITGA2, ITGA6, ITGB3, ITPKB, IVD, JPT1, KALRN, KIF13B, KRT1,
KRT12, KSR1, LASP1, LCP2, LGALS1, LIMA1, LIMS1, LMAN1, LOC112694756, LPIN2, LRMDA, LSM14A, LTBP1, LY6G6F, LYN, LYPLAL1, MAGED2, MANF, MAP1B, MAP2K2, MAP3K2, MAP3K5, MAP3K7, MAP4, MAPK1,
MAPK13, MAPK14, MAPRE2, MARK2, MATK, MAVS, MICALL2, MINK1, MLC1, MMRN1, MOB1A, MPIG6B, MSN, MTDH, MTHFD1, MTSS1, MYCBP, MYH9, MYLK, MYO18A, MYO18B, MYO9B, NAGK, NANOS3, NAPSA,
NCAPG, NCK1, NCK2, NCKIPSD, NDUFA11, NECTIN4, NEK2, NHERF1, NPHS1, NPLOC4, NRBP1, NSFL1C, OSBP, OSBPL3, OSTF1, P2RX1, P2RY1, P4HB, PCDHA2, PCDHB11, PCDHB16, PDAP1, PDCD10, PDCD5, PDE3A,
PDE4D, PDHA1, PDIA3, PDLIM1, PDLIM5, PDLIM7, PEAR1, PECAM1, PELO, PFKL, PGM2, PGRMC1, PKM, PKN2, PLA2G4A, PLA2G4C, PLOD2, PLPPR2, POTEF, PPA2, PPBP, PPIA, PPID, PPME1, PPP1CA,
PPP1CB, PPP1R12A, PPP1R14A, PPP1R2, PPP1R9B, PPY, PRDX5, PRKAA1, PRKAB1, PRKAR1A, PRKAR2A, PRKCA, PRKCB, PRKCD, PRKCSH, PRMT5, PRRC2A, PSEN1, PSMC2, PSMD11, PSMD12, PSMD5, PTDSS2, PTGES2, PTGES3,
PTGS1, PTK2B, PTPN12, PTPN7, PYGB, RAB11A, RAB14, RAB1A, RAB27B, RAB31, RAB32, RAB37, RAB3GAP2, RAB6A, RABEP1, RABGEF1, RAI1, RALA, RAN, RAP1A, RAP1B, RAP2B, RAPGEF2, RARS1, RASA3,
RCHY1, REPS1, RETREG2, RGS18, RHOA, RPN2, RPS14, RSU1, RTN1, RUVBL2, S100A4, S100A6, S100A9, SAMHD1, SBDS, SCAMP2, SCARF1, SCFD1, SCRN1, SEC13, SEC22B, SELENOP, SEMA4D, SEPSECS, SEPTIN11,
SEPTIN2, SEPTIN5, SEPTIN6, SERPINA1, SERPINB1, SERPINC1, SH3GL1, SHANK3, SHC2, SKIC2, SLC18A2, SLC39A7, SLC6A4, SLC9A1, SNAP23, SNTB1, SNX17, SNX3, SORD, SORT1, SPNS1, SPTB, SPTBN1, SRC, SRGAP2,
SRP68, STARD3NL, STIM1, STK10, STK39, STX7, STXBP5, SUGT1, SULT1A3, SULT1A4, SUSD1, SVIL, SYAP1, SYK, SYNRG, SYTL4, TAGLN2, TAOK1, TBC1D5, TBXA2R, TBXAS1, TC2N, TCP1, TGFB1, THBS1,
TIMP1, TJAP1, TJP2, TKT, TLN1, TM9SF4, TMBIM1, TMEM109, TMEM245, TMEM258, TMEM40, TMSB15B, TMSB15C, TMX1, TNIK, TNS1, TOMM70, TPM3, TPM4, TREML1, TRIP10, TRPC6, TSC1, TSC22D4, TSTD1,
TTR, TUBA4A, TUBB, TUFM, TXNL1, UBA7, UBASH3B, UBE2G1, UBE2K, UBE2V2, UBE4A, UBL4A, USP24, UTY, VAMP3, VAPB, VASP, VCL, VCP, VDAC1, VDAC2, VPS4B, VPS72, VTN, VWF,
WAS, WDR1, YARS1, YWHAB, YWHAE, YWHAG, YWHAH, YWHAQ, YWHAZ, ZC3HAV1, ZDHHC8, ZNF185, ZW10, ZYX
